# negative regulation of transcription by RNA polymerase III (GO:0016480)

Organism: Mus musculus
Source: miEAA, GO Annotations indirect mature

microRNAs (8):
mmu-miR-30e-5p, mmu-miR-451a, mmu-miR-466d-5p, mmu-miR-466i-5p, mmu-miR-466k, mmu-miR-466l-5p, mmu-miR-741-3p, mmu-miR-7b-5p
